# vagal placode 4

Organism: Danio rerio
Source: Alliance of Genome Resources curated wild-type expression
Aspect: zebrafish anatomy

Epibranchial placode that gives rise to vagal ganglion 4.

Genes expressed here (4):
- cdh10a (cadherin 10, type 2a (T2-cadherin)): (Pharyngula:Prim-15, RNA in situ) PMID:16488669
- cdh6 (cadherin 6): (Pharyngula:Prim-15, RNA in situ) PMID:16488669
- neurog1 (neurogenin 1): (Pharyngula:Prim-5, RNA in situ) PMID:16077091
- pax2a (paired box 2a): (Pharyngula:Prim-5, RNA in situ) PMID:17215310; (Pharyngula:Prim-5, immunohistochemistry) PMID:24358375

Identifier: ZFA:0001300
Parent terms: is a epibranchial placode
